ZNF445 (zinc finger protein 445)
Homo sapiens, ChEA3 tissue library, circulatory

Content: genes co-expressed with the factor in samples of this tissue

Co-expressed genes (300):
CCDC125, C4BPB, AGO3, IGFL4, AC008072.1, UNC80, OLA1P3, AKR1B15, ZNF562, SHPRH, CTD-2554C21.2, CYB5R5, STK33, ERVW-1, FGF13, ZNF347, RP11-9J18.1, ZNF529, TIGD1, CCDC30, BMS1P1, ZNF154, ZNF814, UBN2, B4GALNT2,
GADL1, ZNF37A, ACSM2A, CTD-2311M21.2, CAPS2, GALR1, SPATA6L, NXNL2, FAM47E, AL023806.1, ANKLE1, TTC34, DYNAP, RP11-308D16.2, ZNF670-ZNF695, KANSL1L, DPY19L2P2, KMT2C, RP11-646I6.3, MTRFR, PCDHA4, GOLGA2P5, LHFPL5, KLRD1, STARD9,
SERPINA10, GLB1L3, POU5F2, KIAA0825, TMC2, RP11-453N18.1, RP11-484L7.2, EPPIN, SMG1, APOL4, CYB5R4, ZNF546, DELEC1, ZNF431, AC024560.3, RP11-124L9.2, ANKRD20A19P, TRAPPC3L, VNN3P, CDKL5, ARID1B, INO80D, ASPA, RP11-455G16.1, EFCAB13,
NPAP1, LINC02898, USF3, LRRTM2, KLF8, LRCH3, EYS, TPH2, PFN1P2, ZNF708, ZBTB44, SMAD2, PDE6A, DDHD1, WTIP, UTS2B, CFL1P1, HMBOX1, POU2F1, ASB4, CFLAR, ATP10B, OPHN1, MYORG, ZBTB37,
LPP, RP11-203I2.2, MKLN1, HELB, ADH4, ACSBG1, BAZ2B, SULT1C5P, MUC20, RASEF, ZNF506, ARID2, RDH16, CARINH, TAS2R64P, ADCY2, SCART1, AP3B2, KIAA2012, SPDYE5, DGKH, RPAP2, ZFP14, KCNJ13, RP11-226E21.4,
ZNF440, ZC3H11D, MBD5, ZNF37BP, USP49, POLR1HASP, PHC3, MAGI2, CHP2, HAPSTR1, PPP5D1P, N4BP2L2, KCNB1, EFCAB5, CLN5, CCDC83, ZDHHC15, MTO1, ZNF233, SPDYE16, HIPK3, RGMA, ZNF264, KCNV1, PGBD2,
ATAD2B, TAS2R30, RP11-504P24.3, NOPCHAP1, NUDT16L2P, NFAT5, NPIPB4, ZNF791, RP5-1063M23.3, CCDC171, FAM241A, GPR155, RP11-153M7.3, BLOC1S6, REV3L, SZT2, C12orf76, AC073333.1, SCAF11, CCDC148, CFAP69, PHIP, AAK1, SYT15, GOLGA2P11,
BRWD1, ZNF587, ADGB, MAK, LRIG2, INTS6, HLA-L, ZNF91, TMEM236, RP11-33B1.1, AC092881.1, RP11-307A17.2, ZNF8, ZNF280D, ABHD12B, SSBP2, TEX9, GPATCH2L, PARP15, NR2C2, NUFIP2, CCDC122, SMG1P3, SLC27A5, ZNF141,
GARNL3, ZBTB25, ZBTB20, AL136097.1, PCCA, L2HGDH, ATXN3, RBM12B, CYP46A1, NIPBL, FTO, XRCC2, ACOT11, FAR2P2, ZNF774, ZNF471, SPATA6, RGSL1, SYNE2, PRDM5, CD180, ZNF788P, GTF2IP7, ODF2L, ZEB2,
HTN1, ZNF780B, ATXN7, NIBAN3, FNTA, NHLRC2, NFX1, GRIA1, MPV17L, RP3-449O17.1, OR11A1, TCEANC2, RP11-386I23.1, ADAM32, TET2, ZNF782, TAC4, TSHZ2, ACSM2B, C4orf36, SEMA6A, ZNF667, GPR18, RP11-157K17.5, ZNF439,
POLR2J2, SLC71A3P, ZNF44, ASH1L, AP002962.1, SNX13, PCNX1, POC1B, EFCAB6, PPM1L, NPIPB9, PTEN, STK3, HOOK3, XKR4, TUT4, ZNF283, SLC35A3, WASH5P, TTC7B, ARL17A, CYSLTR1, ORC4, ZNF429, TMEM45A,
SHISA9, DLEU1, C2CD3, MPPED2, FAM135A, OPRM1, L3MBTL1, NPIPB5, ZNF891, NEDD4, CLMN, TAOK1, KYNU, MYO9A, SLC6A20, POLR2J3, B3GAT1, KALRN, ABI2, ZNF480, WDPCP, CC2D2B, WNK1, CECR7, PUS7L
